Organism: Mus musculus
Source: miEAA, miRWalk GO mature

microRNAs (33):
mmu-miR-181a-1-3p, mmu-miR-30e-5p, mmu-miR-758-3p, mmu-miR-181a-5p, mmu-miR-324-3p, mmu-miR-34b-5p, mmu-miR-17-5p, mmu-miR-425-5p, mmu-miR-223-3p, mmu-miR-124-3p, mmu-miR-449a-5p, mmu-miR-34a-5p, mmu-miR-503-5p, mmu-miR-24-3p, mmu-miR-497a-5p, mmu-miR-9-5p, mmu-miR-19b-3p, mmu-miR-362-5p, mmu-miR-7b-5p, mmu-miR-190a-5p, mmu-miR-34c-5p, mmu-miR-26a-5p, mmu-miR-541-5p, mmu-miR-195a-5p, mmu-let-7b-5p,
mmu-miR-210-3p, mmu-miR-301b-3p, mmu-miR-16-5p, mmu-miR-149-5p, mmu-miR-15a-5p, mmu-miR-136-5p, mmu-miR-297a-5p, mmu-miR-340-5p

microRNA set: GO0050790 regulation of catalytic activity
